Relations of Homo sapiens ZNF784 in curated interaction databases, through Pathway Commons

ZNF784 interacts with BOD1L1 (BioGRID) [PMID 33961781]; BPTF (BioGRID) [PMID 33961781]; CHD4 (BioGRID) [PMID 33961781]; CSNK2B (IntAct/BioGRID) [PMID 21900206]; CXXC1 (BioGRID) [PMID 33961781]; DCAF16 (BioGRID) [PMID 33961781]; EP300 (BioGRID) [PMID 33961781]; FHL1 (BioGRID) [PMID 33961781]; FLYWCH2 (BioGRID) [PMID 33961781]; GATAD2B (BioGRID) [PMID 33961781]; GTF2H3 (BioGRID) [PMID 33961781]; IPO8 (BioGRID) [PMID 33961781]; KANK2 (IntAct/BioGRID) [PMID 32296183]; MAPK8IP2 (IntAct/BioGRID) [PMID 21900206]; MDFI (IntAct/BioGRID) [PMID 32296183]; MDM2 (BioGRID) [PMID 33961781]; MID1 (BioGRID) [PMID 33961781]; MID2 (IntAct/BioGRID) [PMID 32296183]; PML (BioGRID) [PMID 33961781]; RALBP1 (BioGRID) [PMID 33961781]; RFPL4B (IntAct/BioGRID) [PMID 26186194, 28514442, 33961781]; RIPPLY1 (IntAct/BioGRID) [PMID 32296183]; SETD1A (BioGRID) [PMID 33961781]; SNX18 (BioGRID) [PMID 33961781]; TEX19 (BioGRID) [PMID 33961781].
ZNF784 interacts with TRAF4 (IntAct/BioGRID) [PMID 32296183]; TRIM41 (IntAct/BioGRID) [PMID 32296183]; TTC23L (IntAct/BioGRID) [PMID 32296183]; ZBTB5 (BioGRID) [PMID 33961781].